Organism: Gallus gallus
Source: Gene Ontology annotations
Aspect: molecular function
Evidence codes: IBA biological aspect of ancestor; IEA electronic annotation

Genes annotated directly (1):
- SUMF1 (sulfatase modifying factor 1): enables, IBA; IEA

GO term: formylglycine-generating oxidase activity
Catalysis of the reaction: A [sulfatase]-L-cysteine + O2 + 2 a thiol = a [sulfatase]-3-oxo-L-alanine + hydrogen sulfide + a disulfide + H2O.
Identifier: GO:0120147
Parent terms: is a oxidoreductase activity, acting on a sulfur group of donors, oxygen as acceptor
